negative regulation of Wnt-Frizzled-LRP5/6 complex assembly
Macaca mulatta, Gene Ontology annotations

Any process that stops, prevents or reduces the frequency, rate or extent of Wnt-Frizzled-LRP5/6 complex assembly.

Identifier: GO:1904723
Synonyms: down regulation of Frizzled-LRP5/6 complex assembly; down regulation of Wnt-FZD-LRP5/6 trimeric complex assembly; down regulation of Wnt-FZD-LRP5/6 trimeric complex formation; down-regulation of Frizzled-LRP5/6 complex assembly; down-regulation of Wnt-FZD-LRP5/6 trimeric complex assembly; down-regulation of Wnt-FZD-LRP5/6 trimeric complex formation
Parent terms: is a negative regulation of protein-containing complex assembly; is a regulation of Wnt-Frizzled-LRP5/6 complex assembly
Regulates: negatively regulates Wnt-Frizzled-LRP5/6 complex assembly
Aspect: biological process
Evidence codes: IEA electronic annotation

Genes annotated directly (1):
- DKK1 (dickkopf WNT signaling pathway inhibitor 1): involved in, IEA
